Medullary Neoplasms
Homo sapiens, DisGeNET, curated associations

UMLS: C0751887
Class: Neoplastic Process

Associated genes (4):
- CDK4 (cyclin dependent kinase 4): score 0.30; CTD; 1 papers
- CDK6 (cyclin dependent kinase 6): score 0.30; CTD; 1 papers
- CDKN2A (cyclin dependent kinase inhibitor 2A): score 0.30; CTD; 1 papers
- PPM1D (protein phosphatase, Mg2+/Mn2+ dependent 1D): score 0.30; CTD; 1 papers
